# FBXW11

Organism: Homo sapiens
Source: miEAA, NPInter mature

microRNAs (130):
- hsa-miR-4260
- hsa-miR-186-3p
- hsa-miR-150-3p
- hsa-miR-381-3p
- hsa-miR-125b-2-3p
- hsa-miR-4328
- hsa-miR-132-3p
- hsa-miR-617
- hsa-miR-3130-3p
- hsa-miR-509-3p
- hsa-miR-320a-3p
- hsa-miR-493-3p
- hsa-miR-129-2-3p
- hsa-miR-3149
- hsa-miR-200b-3p
- hsa-miR-212-3p
- hsa-miR-525-3p
- hsa-miR-374b-3p
- hsa-miR-520a-3p
- hsa-miR-541-3p
- hsa-miR-513c-5p
- hsa-miR-15a-3p
- hsa-miR-320c
- hsa-miR-30a-3p
- hsa-miR-548g-3p
- hsa-miR-300
- hsa-miR-7-2-3p
- hsa-miR-148b-3p
- hsa-miR-34c-3p
- hsa-miR-181c-3p
- hsa-miR-632
- hsa-miR-3143
- hsa-miR-548c-3p
- hsa-miR-151a-3p
- hsa-miR-664a-3p
- hsa-miR-889-3p
- hsa-miR-548x-3p
- hsa-miR-486-3p
- hsa-miR-448
- hsa-miR-429
- hsa-miR-152-3p
- hsa-miR-655-3p
- hsa-miR-26b-3p
- hsa-miR-369-3p
- hsa-miR-4282
- hsa-miR-194-5p
- hsa-miR-4307
- hsa-miR-4275
- hsa-miR-1324
- hsa-miR-640
- hsa-miR-495-3p
- hsa-miR-7-1-3p
- hsa-miR-4266
- hsa-miR-302c-3p
- hsa-miR-539-5p
- hsa-miR-1205
- hsa-miR-144-3p
- hsa-miR-514b-3p
- hsa-miR-374a-3p
- hsa-miR-607
- hsa-miR-508-3p
- hsa-miR-556-3p
- hsa-miR-650
- hsa-miR-509-3-5p
- hsa-miR-199b-3p
- hsa-miR-2116-3p
- hsa-miR-577
- hsa-miR-181b-5p
- hsa-miR-148a-3p
- hsa-miR-4262
- hsa-miR-3202
- hsa-miR-181d-5p
- hsa-miR-380-3p
- hsa-miR-181a-3p
- hsa-miR-3166
- hsa-miR-140-3p
- hsa-miR-30e-3p
- hsa-miR-1825
- hsa-miR-27a-3p
- hsa-miR-199a-3p
- hsa-miR-488-3p
- hsa-miR-200c-3p
- hsa-miR-4277
- hsa-miR-30c-1-3p
- hsa-miR-603
- hsa-miR-524-3p
- hsa-miR-96-3p
- hsa-miR-1271-5p
- hsa-miR-371a-3p
- hsa-miR-1305
- hsa-miR-1291
- hsa-miR-205-3p
- hsa-miR-548n
- hsa-miR-32-3p
- hsa-miR-626
- hsa-miR-30d-3p
- hsa-miR-27b-3p
- hsa-miR-320b
- hsa-miR-377-3p
- hsa-miR-494-3p
- hsa-miR-520d-3p
- hsa-miR-891b
- hsa-miR-3065-3p
- hsa-miR-101-3p
- hsa-miR-4288
- hsa-miR-570-3p
- hsa-miR-1290
- hsa-miR-16-1-3p
- hsa-miR-1228-3p
- hsa-miR-182-3p
- hsa-miR-3128
- hsa-miR-1263
- hsa-miR-3173-3p
- hsa-miR-513a-3p
- hsa-miR-323b-3p
- hsa-miR-450a-1-3p
- hsa-miR-4255
- hsa-miR-890
- hsa-miR-548l
- hsa-miR-30b-3p
- hsa-miR-124-3p
- hsa-miR-138-2-3p
- hsa-miR-3189-3p
- hsa-miR-34b-3p
- hsa-miR-421
- hsa-miR-3121-3p
- hsa-miR-126-3p
- hsa-miR-766-3p
- hsa-miR-320d
- hsa-miR-1252-5p
